Phenotype: normal anaphase-promoting complex assembly
Species: Schizosaccharomyces pombe
Database: PomBase single-locus phenotype annotations
Description: A cellular process phenotype observed in the vegetative growth phase of the life cycle in which anaphase-promoting complex assembly is normal (i.e. indistinguishable from wild type).
Identifier: FYPO:0005322
Synonyms: normal anaphase-promoting complex assembly during vegetative growth; normal APC assembly
Parent terms: is a normal protein complex assembly during vegetative growth

Genes whose perturbation gives this phenotype (1):
- cut23 (anaphase-promoting complex TPR lobe subcomplex subunit Apc8): cut23-P (amino_acid_mutation, Not assayed or wild type, microscopy) PMID:11777938
